facial ganglion (part 3 of 3)
Mus musculus, Alliance of Genome Resources curated wild-type expression

Identifier: EMAPA:17569
Parent terms: is a cranial ganglion
Aspect: anatomical structure

Genes expressed here, continued:
- Ppm1a: (TS23, RNA in situ) PMID:21267068
- Ppm1l: (TS23, RNA in situ) PMID:21267068
- Ppme1 (protein phosphatase methylesterase 1): (TS23, RNA in situ) PMID:21267068
- Ppp1r18: (TS23, RNA in situ) PMID:21267068
- Ppp1r1c: (TS21, RNA in situ) PMID:16139508; (TS23, RNA in situ) PMID:21267068
- Ppp1r2: (TS23, RNA in situ) PMID:21267068
- Ppp1r21: (TS23, RNA in situ) PMID:21267068
- Ppp2r1a: (TS23, RNA in situ) PMID:21267068
- Ppp2r2b: (TS23, RNA in situ) PMID:21267068
- Ppp2r5b: (TS23, RNA in situ) PMID:21267068
- Ppp6r2 (protein phosphatase 6, regulatory subunit 2): (TS23, RNA in situ) PMID:21267068
- Prdm15: (TS23, RNA in situ) PMID:21267068
- Prdm16: (TS17, RNA in situ) PMID:19853285
- Prep: (TS23, RNA in situ) PMID:21267068
- Prepl: (TS23, RNA in situ) PMID:21267068
- Prkar1b: (TS23, RNA in situ) PMID:21267068
- Prkar2b: (TS23, RNA in situ) PMID:21267068
- Prkce: (TS23, RNA in situ) PMID:21267068
- Prkcq: (TS20, RNA in situ) PMID:11335134; (TS17, RNA in situ) PMID:11335134; 1 more
- Prkg1: (TS23, RNA in situ) PMID:21267068
- Prkx: (TS19, RNA in situ) PMID:10729225
- Prpf18: (TS23, RNA in situ) PMID:21267068
- Prrc2b: (TS23, RNA in situ) PMID:21267068
- Prune2: (TS23, RNA in situ) PMID:21267068
- Prxl2a: (TS23, RNA in situ) PMID:21267068
- Psd: (TS23, RNA in situ) PMID:21267068
- Psen1 (presenilin 1): (TS23, RNA in situ) PMID:21267068
- Psip1: (TS23, RNA in situ) PMID:21267068
- Psma1: (TS23, RNA in situ) PMID:21267068
- Psma3: (TS23, RNA in situ) PMID:21267068
- Psmb3: (TS23, RNA in situ) PMID:21267068
- Psmc4: (TS23, RNA in situ) PMID:21267068
- Psme4: (TS23, RNA in situ) PMID:21267068
- Ptdss1: (TS23, RNA in situ) PMID:21267068
- Ptpn3: (TS23, RNA in situ) PMID:21267068
- Ptpn5: (TS23, RNA in situ) PMID:21267068
- Ptprn: (TS23, RNA in situ) PMID:21267068
- Ptprr: (TS23, RNA in situ) PMID:21267068
- Ptprs: (TS23, RNA in situ) PMID:21267068
- Pxt1: (TS23, RNA in situ) PMID:21267068
- Rab11fip4: (TS23, RNA in situ) PMID:21267068
- Rab21: (TS23, RNA in situ) PMID:21267068
- Rab30: (TS23, RNA in situ) PMID:21267068
- Rab39b: (TS23, RNA in situ) PMID:21267068
- Rab3d (RAB3D, member RAS oncogene family): (TS23, RNA in situ) PMID:21267068
- Rab4a: (TS23, RNA in situ) PMID:21267068
- Rab6a: (TS23, RNA in situ) PMID:21267068
- Rab6b: (TS23, RNA in situ) PMID:21267068
- Rabac1: (TS23, RNA in situ) PMID:21267068
- Rad51b: (TS23, RNA in situ) PMID:21267068
- Rala: (TS23, RNA in situ) PMID:21267068; (TS22, RNA in situ) PMID:11025226; 1 more
- Ralb: (TS24, RNA in situ) PMID:11025226; (TS22, RNA in situ) PMID:11025226
- Ralgps2: (TS23, RNA in situ) PMID:21267068
- Ranbp2: (TS23, RNA in situ) PMID:21267068
- Rap1gap: (TS23, RNA in situ) PMID:21267068
- Rap1gds1: (TS23, RNA in situ) PMID:21267068
- Rapgef4: (TS23, RNA in situ) PMID:21267068
- Rapgef5: (TS20, RNA in situ) PMID:31163262
- Rapgef6: (TS23, RNA in situ) PMID:21267068
- Rasal2: (TS23, RNA in situ) PMID:21267068
- Rbfox1: (TS23, RNA in situ) PMID:21267068
- Rbfox3: (TS19, immunohistochemistry) PMID:24709358
- Rbm48: (TS23, RNA in situ) PMID:21267068
- Reep1: (TS23, RNA in situ) PMID:21267068
- Reep2: (TS23, RNA in situ) PMID:21267068
- Reep5: (TS23, RNA in situ) PMID:21267068
- Reg3b: (TS23, RNA in situ) PMID:21681751; (TS26, RNA in situ) PMID:21681751; 1 more
- Rere: (TS23, RNA in situ) PMID:21267068
- Ret: (TS22, RNA in situ) PMID:11076752; (TS22, RNA in situ) PMID:8306871; 4 more
- Retreg1: (TS23, RNA in situ) PMID:21267068
- Retreg2: (TS23, RNA in situ) PMID:21267068
- Rfx4: (TS17, RNA in situ) PMID:12925582
- Rfx5: (TS23, RNA in situ) PMID:21267068
- Rgcc: (TS23, RNA in situ) PMID:21267068
- Rgl2: (TS23, RNA in situ) PMID:21267068
- Rgma: (TS23, RNA in situ) PMID:21267068
- Rgs11: (TS23, RNA in situ) PMID:21267068
- Rgs4: (TS23, RNA in situ) PMID:21267068
- Rhob: (TS17, RNA in situ) PMID:10906464; (TS19, RNA in situ) PMID:10906464
- Rhoh: (TS23, RNA in situ) PMID:21267068
- Ric8a: (TS17, RNA in situ) PMID:12971991; (TS23, RNA in situ) PMID:21267068; 2 more
- Rimklb: (TS23, RNA in situ) PMID:21267068
- Riok3: (TS23, RNA in situ) PMID:21267068
- Rlig1: (TS23, RNA in situ) PMID:21267068
- Rmp64: (TS23, RNA in situ) PMID:21267068
- Rnasek: (TS23, RNA in situ) PMID:21267068
- Rnf138: (TS23, RNA in situ) PMID:21267068
- Rnf14: (TS23, RNA in situ) PMID:21267068
- Rnf150 (ring finger protein 150): (TS23, RNA in situ) PMID:21267068
- Rnf180: (TS23, RNA in situ) PMID:21267068
- Rnf181: (TS23, RNA in situ) PMID:21267068
- Rnf208: (TS23, RNA in situ) PMID:21267068
- Rnf38: (TS23, RNA in situ) PMID:21267068
- Rnmt: (TS23, RNA in situ) PMID:21267068
- Rnpc3: (TS23, RNA in situ) PMID:21267068
- Rock1 (Rho-associated coiled-coil containing protein kinase 1): (TS22, RT-PCR) PMID:24378336
- Rogdi: (TS23, RNA in situ) PMID:21267068
- Rpgr: (TS23, RNA in situ) PMID:21267068
- Rprm: (TS23, RNA in situ) PMID:21267068
- Rps6ka2: (TS23, RNA in situ) PMID:21267068
- Rps6ka3: (TS21, RNA in situ) PMID:12711546; (TS19, RNA in situ) PMID:12711546
- Rps6kl1: (TS23, RNA in situ) PMID:21267068
- Rtl6: (TS23, RNA in situ) PMID:21267068
- Rtl8a: (TS23, RNA in situ) PMID:21267068
- Rtl8b (retrotransposon Gag like 8B): (TS23, RNA in situ) PMID:21267068
- Rtl8c: (TS23, RNA in situ) PMID:21267068
- Rtn1 (reticulon 1): (TS23, RNA in situ) PMID:21267068
- Rtn3: (TS23, RNA in situ) PMID:21267068
- Rtn4: (TS23, RNA in situ) PMID:21267068
- Rtn4rl2: (TS23, RNA in situ) PMID:21267068
- Rundc3a: (TS23, RNA in situ) PMID:21267068
- Runx1: (TS20, RNA in situ) PMID:7647375; (TS23, RNA in situ) PMID:21267068; 1 more
- Rusc1: (TS23, RNA in situ) PMID:21267068
- Rxrg: (TS22, RNA in situ) PMID:9682978; (TS19, RNA in situ) PMID:9682978
- S100a10: (TS17, RNA in situ) PMID:15979417; (TS23, RNA in situ) PMID:21267068
- S100a7a: (TS23, RNA in situ) PMID:21267068
- Sacs: (TS23, RNA in situ) PMID:21267068
- Sall1: (TS17, RNA in situ) PMID:11231076
- Sall3: (TS20, RNA in situ) PMID:8798152; (TS18, RNA in situ) PMID:8798152
- Samd10: (TS23, RNA in situ) PMID:21267068
- Samd14: (TS23, RNA in situ) PMID:21267068
- Samd7: (TS23, RNA in situ) PMID:21267068
- Sanbr: (TS23, RNA in situ) PMID:21267068
- Sarm1: (TS23, RNA in situ) PMID:21267068
- Sars1: (TS23, RNA in situ) PMID:21267068
- Satb1: (TS23, RNA in situ) PMID:21267068
- Sbf1: (TS23, RNA in situ) PMID:21267068
- Scd3: (TS23, RNA in situ) PMID:21267068
- Scg3 (secretogranin III): (TS23, RNA in situ) PMID:21267068
- Scg5: (TS23, RNA in situ) PMID:21267068
- Schip1: (TS23, RNA in situ) PMID:21267068
- Scn2b: (TS23, RNA in situ) PMID:21267068
- Scn3b: (TS23, RNA in situ) PMID:21267068
- Scn8a: (TS23, RNA in situ) PMID:21267068
- Scoc: (TS23, RNA in situ) PMID:21267068
- Scrn1: (TS23, RNA in situ) PMID:21267068
- Scrt2: (TS23, RNA in situ) PMID:21267068
- Sema6d: (TS23, RNA in situ) PMID:21267068
- Senp5: (TS23, RNA in situ) PMID:21267068
- Septin3: (TS23, RNA in situ) PMID:21267068
- Septin5: (TS17, RNA in situ) PMID:10940632
- Serinc1: (TS23, RNA in situ) PMID:21267068
- Serinc3: (TS23, RNA in situ) PMID:21267068
- Serpina3m: (TS23, RNA in situ) PMID:21267068
- Serpinb6a: (TS23, RNA in situ) PMID:21267068
- Sestd1: (TS23, RNA in situ) PMID:21267068
- Sez6l2 (seizure related 6 homolog like 2): (TS23, RNA in situ) PMID:21267068
- Sgsm3: (TS23, RNA in situ) PMID:21267068
- Sgtb: (TS23, RNA in situ) PMID:21267068
- Sh3bgrl3: (TS23, RNA in situ) PMID:21267068
- Sh3glb2: (TS23, RNA in situ) PMID:21267068
- Sh3rf2: (TS23, RNA in situ) PMID:21267068
- Shc2 (SHC (Src homology 2 domain containing) transforming protein 2): (TS23, RNA in situ) PMID:21267068
- Shc3: (TS22, RT-PCR) PMID:24378336
- Shc4: (TS17, RNA in situ) PMID:22948967
- Shf: (TS23, RNA in situ) PMID:21267068
- Shisa6: (TS23, RNA in situ) PMID:21267068
- Shisa7: (TS23, RNA in situ) PMID:21267068
- Shisal1: (TS23, RNA in situ) PMID:21267068
- Shoc2: (TS23, RNA in situ) PMID:21267068
- Shox2: (TS18, RNA in situ) PMID:9466998; (TS18, RNA in situ) PMID:11520673
- Sike1 (suppressor of IKBKE 1): (TS23, RNA in situ) PMID:21267068
- Six2: (TS23, RNA in situ) PMID:21267068
- Six4 (sine oculis-related homeobox 4): (TS17, immunohistochemistry) PMID:9551859; (TS19, immunohistochemistry) PMID:9551859
- Skor1: (TS23, RNA in situ) PMID:21267068
- Slc13a2: (TS23, RNA in situ) PMID:21267068
- Slc16a2: (TS23, RNA in situ) PMID:21267068
- Slc16a7: (TS23, RNA in situ) PMID:21267068
- Slc17a5: (TS19, immunohistochemistry) PMID:16023578
- Slc17a6: (TS23, RNA in situ) PMID:21267068
- Slc1a4: (TS23, RNA in situ) PMID:21267068
- Slc20a1: (TS23, RNA in situ) PMID:21267068
- Slc22a12: (TS23, RNA in situ) PMID:21267068
- Slc22a13 (solute carrier family 22 (organic cation transporter), member 13): (TS23, RNA in situ) PMID:21267068
- Slc22a4: (TS23, RNA in situ) PMID:21267068
- Slc25a22: (TS23, RNA in situ) PMID:21267068
- Slc25a27: (TS23, RNA in situ) PMID:21267068
- Slc25a30 (solute carrier family 25, member 30): (TS23, RNA in situ) PMID:21267068
- Slc25a38: (TS23, RNA in situ) PMID:21267068
- Slc25a39: (TS23, RNA in situ) PMID:21267068
- Slc25a46: (TS23, RNA in situ) PMID:21267068
- Slc26a9: (TS23, RNA in situ) PMID:21267068
- Slc27a1: (TS23, RNA in situ) PMID:21267068
- Slc2a10: (TS23, RNA in situ) PMID:21267068
- Slc2a12: (TS23, RNA in situ) PMID:21267068
- Slc30a9: (TS23, RNA in situ) PMID:21267068
- Slc35e1: (TS23, RNA in situ) PMID:21267068
- Slc35e4: (TS23, RNA in situ) PMID:21267068
- Slc36a1 (solute carrier family 36 (proton/amino acid symporter), member 1): (TS23, RNA in situ) PMID:21267068
- Slc38a1: (TS23, RNA in situ) PMID:21267068
- Slc39a3: (TS23, RNA in situ) PMID:21267068
- Slc43a2: (TS23, RNA in situ) PMID:21267068
- Slc4a8: (TS23, RNA in situ) PMID:21267068
- Slc66a2: (TS23, RNA in situ) PMID:21267068
- Slc67a1: (TS23, RNA in situ) PMID:21267068
- Slc6a15: (TS23, RNA in situ) PMID:21267068
- Slc8a1: (TS23, RNA in situ) PMID:21267068
- Slc9a6: (TS23, RNA in situ) PMID:21267068
- Slc9a9: (TS20, RNA in situ) PMID:14569117; (TS23, RNA in situ) PMID:21267068
- Slco5a1: (TS23, RNA in situ) PMID:21267068
- Slitrk1: (TS23, RNA in situ) PMID:21267068
- Slitrk2: (TS23, RNA in situ) PMID:21267068
- Slitrk3: (TS23, RNA in situ) PMID:21267068
- Slk: (TS23, RNA in situ) PMID:21267068
- Smad2 (SMAD family member 2): (TS17, immunohistochemistry) PMID:12799085; (TS23, RNA in situ) PMID:21267068
- Smad4: (TS23, RNA in situ) PMID:21267068
- Smarca4: (TS23, RNA in situ) PMID:21267068; (TS23, RNA in situ) PMID:7904967
- Smdt1: (TS23, RNA in situ) PMID:21267068
- Smim14: (TS23, RNA in situ) PMID:21267068
- Smpd3: (TS23, RNA in situ) PMID:21267068
- Sms: (TS23, RNA in situ) PMID:21267068
- Smurf1: (TS23, RNA in situ) PMID:21267068
- Smyd2: (TS23, RNA in situ) PMID:21267068
- Snap25 (synaptosomal-associated protein 25): (TS23, RNA in situ) PMID:21267068
- Snap29: (TS23, RNA in situ) PMID:21267068
- Snap91: (TS23, RNA in situ) PMID:21267068
- Snapc3: (TS23, RNA in situ) PMID:21267068
- Snca (synuclein, alpha): (TS20, immunohistochemistry) PMID:19885730; (TS22, immunohistochemistry) PMID:19885730; 3 more
- Sncg: (TS23, RNA in situ) PMID:21267068
- Snhg11: (TS23, RNA in situ) PMID:21267068
- Snph: (TS23, RNA in situ) PMID:21267068
- Snrpn: (TS23, RNA in situ) PMID:21267068
- Snurf: (TS23, RNA in situ) PMID:21267068
- Snx11: (TS23, RNA in situ) PMID:21267068
- Snx18: (TS23, RNA in situ) PMID:21267068
- Sod2: (TS23, RNA in situ) PMID:21267068
- Sorbs1: (TS23, RNA in situ) PMID:21267068
- Sos1: (TS23, RNA in situ) PMID:21267068
- Sostdc1: (TS23, RNA in situ) PMID:21267068
- Sox10: (TS19, RNA in situ) PMID:11113541; (TS20, immunohistochemistry) PMID:21674689; 5 more
- Sox12: (TS23, RNA in situ) PMID:21267068
- Sox2 (SRY (sex determining region Y)-box 2): (TS23, RNA in situ) PMID:21267068
- Spaar: (TS23, RNA in situ) PMID:21267068
- Spag9: (TS23, RNA in situ) PMID:21267068
- Spire2: (TS23, RNA in situ) PMID:21267068
- Spns2: (TS23, RNA in situ) PMID:21267068
- Spock1: (TS23, RNA in situ) PMID:21267068
- Sptan1: (TS23, RNA in situ) PMID:21267068
- Srebf1: (TS23, RNA in situ) PMID:21267068
- Ssc5d: (TS23, RNA in situ) PMID:21267068
- Ssu72 (Ssu72 RNA polymerase II CTD phosphatase homolog (yeast)): (TS23, RNA in situ) PMID:21267068
- St6galnac5: (TS23, RNA in situ) PMID:21267068
- Stambpl1: (TS23, RNA in situ) PMID:21267068
- Stat3: (TS23, RNA in situ) PMID:21267068
- Stau2: (TS23, RNA in situ) PMID:21267068
- Stk10: (TS23, RNA in situ) PMID:21267068
- Stk25: (TS23, RNA in situ) PMID:21267068
- Stmn1: (TS23, RNA in situ) PMID:21267068
- Stmn2: (TS23, RNA in situ) PMID:21267068; (TS20, RNA in situ) PMID:9539123
- Stmn3 (stathmin-like 3): (TS23, RNA in situ) PMID:21267068
- Stra8: (TS23, RNA in situ) PMID:21267068
- Stradb: (TS23, RNA in situ) PMID:21267068
- Strap: (TS23, RNA in situ) PMID:21267068
- Strbp: (TS23, RNA in situ) PMID:21267068
- Strip1: (TS23, RNA in situ) PMID:21267068
- Stx12: (TS23, RNA in situ) PMID:21267068
- Stx16: (TS23, RNA in situ) PMID:21267068
- Stx2: (TS23, RNA in situ) PMID:21267068
- Stx7: (TS23, RNA in situ) PMID:21267068
- Sucla2: (TS23, RNA in situ) PMID:21267068
- Supt5: (TS23, RNA in situ) PMID:21267068
- Svop: (TS23, RNA in situ) PMID:21267068
- Sybu (syntabulin (syntaxin-interacting)): (TS23, RNA in situ) PMID:21267068
- Syn1: (TS23, RNA in situ) PMID:21267068
- Syn2: (TS23, RNA in situ) PMID:21267068
- Syna: (TS23, RNA in situ) PMID:21267068
- Syngr3: (TS23, RNA in situ) PMID:21267068
- Synj1: (TS23, RNA in situ) PMID:21267068
- Synpr: (TS23, RNA in situ) PMID:21267068
- Syt1: (TS23, RNA in situ) PMID:21267068
- Syt13: (TS23, RNA in situ) PMID:21267068
- Syt16: (TS23, RNA in situ) PMID:21267068
- Syt5: (TS23, RNA in situ) PMID:21267068
- Taco1: (TS23, RNA in situ) PMID:21267068
- Taf13: (TS23, RNA in situ) PMID:21267068
- Taf3: (TS23, RNA in situ) PMID:21267068
- Tafa5: (TS23, RNA in situ) PMID:21267068
- Tagln3: (TS23, RNA in situ) PMID:21267068
- Taok1: (TS23, RNA in situ) PMID:21267068
- Tapbp: (TS23, RNA in situ) PMID:21267068
- Tas2r143: (TS23, RNA in situ) PMID:21267068
- Tbc1d19 (TBC1 domain family, member 19): (TS23, RNA in situ) PMID:21267068
- Tbc1d24: (TS23, RNA in situ) PMID:21267068
- Tbc1d7: (TS23, RNA in situ) PMID:21267068
- Tbc1d8: (TS23, RNA in situ) PMID:21267068
- Tbce: (TS23, RNA in situ) PMID:21267068
- Tbpl1: (TS23, RNA in situ) PMID:21267068
- Tbx2: (TS19, RNA in situ) PMID:18534921
- Tbx3: (TS19, RNA in situ) PMID:18534921
- Tcaf1: (TS23, RNA in situ) PMID:21267068
- Tcerg1l: (TS23, RNA in situ) PMID:21267068
- Tcf25: (TS23, RNA in situ) PMID:21267068
- Tcta: (TS23, RNA in situ) PMID:21267068
- Tecr: (TS23, RNA in situ) PMID:21267068
- Tes: (TS23, RNA in situ) PMID:21267068
- Tex2: (TS23, RNA in situ) PMID:21267068
- Tfap2a (transcription factor AP-2, alpha): (TS19, RNA in situ) PMID:1989904
- Them4: (TS23, RNA in situ) PMID:21267068
- Thsd7a: (TS23, RNA in situ) PMID:21267068
- Thsd7b: (TS21, RNA in situ) PMID:16139508
- Tjp1: (TS23, RNA in situ) PMID:21267068
- Tlcd3b: (TS23, RNA in situ) PMID:21267068
- Tle1: (TS23, RNA in situ) PMID:21267068
- Tle2: (TS23, RNA in situ) PMID:21267068
- Tle4: (TS22, RNA in situ) PMID:8892234
- Tln2: (TS23, RNA in situ) PMID:21267068
- Tlx1: (TS21, RNA in situ) PMID:7747804; (TS17, RNA in situ) PMID:7747804; 2 more
- Tlx2: (TS23, RNA in situ) PMID:21267068; (TS17, RNA in situ) PMID:9176491
- Tm7sf2: (TS23, RNA in situ) PMID:21267068
- Tmcc1: (TS22, RNA in situ) PMID:15953540
- Tmeff2: (TS23, RNA in situ) PMID:21267068
- Tmem120a: (TS23, RNA in situ) PMID:21267068
- Tmem130: (TS23, RNA in situ) PMID:21267068
- Tmem145: (TS23, RNA in situ) PMID:21267068
- Tmem14c (transmembrane protein 14C): (TS23, RNA in situ) PMID:21267068
- Tmem150c: (TS23, RNA in situ) PMID:21267068
- Tmem179: (TS23, RNA in situ) PMID:21267068
- Tmem35a: (TS23, RNA in situ) PMID:21267068
- Tmem44: (TS23, RNA in situ) PMID:21267068
- Tmem45b: (TS23, RNA in situ) PMID:21267068
- Tmem50b: (TS23, RNA in situ) PMID:21267068
- Tmem63b: (TS23, RNA in situ) PMID:21267068
- Tmem87a (transmembrane protein 87A): (TS22, RT-PCR) PMID:24378336
- Tmsb4x: (TS20, RNA in situ) PMID:7739809
- Tmtc2: (TS23, RNA in situ) PMID:21267068
- Tmub2: (TS23, RNA in situ) PMID:21267068
- Tmx2: (TS23, RNA in situ) PMID:21267068
- Tnfrsf21: (TS23, RNA in situ) PMID:21267068
- Tnks: (TS23, RNA in situ) PMID:21267068
- Tox3: (TS23, RNA in situ) PMID:21267068
- Tpd52: (TS23, RNA in situ) PMID:21267068
- Tppp: (TS23, RNA in situ) PMID:21267068
- Tppp3 (tubulin polymerization-promoting protein family member 3): (TS23, RNA in situ) PMID:21267068
- Tprg1l (transformation related protein 63 regulated 1 like): (TS23, RNA in situ) PMID:21267068
- Traf4: (TS20, RNA in situ) PMID:9507120; (TS17, RNA in situ) PMID:9507120
- Trak1 (trafficking protein, kinesin binding 1): (TS23, RNA in situ) PMID:21267068
- Trappc14 (trafficking protein particle complex 14): (TS23, RNA in situ) PMID:21267068
- Trappc4: (TS23, RNA in situ) PMID:21267068
- Trappc6b: (TS23, RNA in situ) PMID:21267068
- Trim2: (TS23, RNA in situ) PMID:21267068
- Trim36: (TS23, RNA in situ) PMID:21267068
- Trio: (TS23, RNA in situ) PMID:21267068
- Trmt1l: (TS22, knock-in reporter) PMID:17198746
- Trnp1: (TS23, RNA in situ) PMID:21267068
- Trp53bp1: (TS23, RNA in situ) PMID:21267068
- Trp53inp2: (TS19, RNA in situ) PMID:17238154; (TS17, RNA in situ) PMID:17238154
- Trpv2: (TS23, RNA in situ) PMID:21267068
- Trrap: (TS23, RNA in situ) PMID:21267068
- Tsbp1: (TS23, RNA in situ) PMID:21267068
- Tsc22d1: (TS25, RNA in situ) PMID:10473130
- Tspan13: (TS23, RNA in situ) PMID:21267068
- Tspan17: (TS23, RNA in situ) PMID:21267068
- Tspan7: (TS23, RNA in situ) PMID:21267068
- Tspyl4: (TS23, RNA in situ) PMID:21267068
- Ttbk1: (TS23, RNA in situ) PMID:21267068
- Ttbk2: (TS23, RNA in situ) PMID:21267068
- Ttc19: (TS23, RNA in situ) PMID:21267068
- Ttc39c: (TS23, RNA in situ) PMID:21267068
- Ttc41: (TS23, RNA in situ) PMID:21267068
- Ttl: (TS23, RNA in situ) PMID:21267068
- Ttyh1: (TS23, RNA in situ) PMID:21267068
- Tub: (TS19, RNA in situ) PMID:9700199
- Tuba3b: (TS23, RNA in situ) PMID:21267068
- Tuba8: (TS23, RNA in situ) PMID:21267068
- Tubb3: (TS19, immunohistochemistry) PMID:24709358; (TS19, immunohistochemistry) PMID:31918020; 11 more
- Tubb4a: (TS23, RNA in situ) PMID:21267068
- Tubb6: (TS23, RNA in situ) PMID:21267068
- Tubg2: (TS23, RNA in situ) PMID:21267068
- Tulp4: (TS23, RNA in situ) PMID:21267068
- Tusc3: (TS23, RNA in situ) PMID:21267068
- Ubac1: (TS23, RNA in situ) PMID:21267068; (TS19, RNA in situ) PMID:26303204
- Ubash3b: (TS23, RNA in situ) PMID:21267068
- Ube2e1 (ubiquitin-conjugating enzyme E2E 1): (TS23, RNA in situ) PMID:21267068
- Ube2g1: (TS23, RNA in situ) PMID:21267068
- Ube2j1: (TS23, RNA in situ) PMID:21267068
- Ube2ql1: (TS23, RNA in situ) PMID:21267068
- Ube4a: (TS23, RNA in situ) PMID:21267068
- Ubr3: (TS23, RNA in situ) PMID:21267068
- Ubr5 (ubiquitin protein ligase E3 component n-recognin 5): (TS23, RNA in situ) PMID:21267068
- Uchl1: (TS23, RNA in situ) PMID:21267068
- Uchl4: (TS23, RNA in situ) PMID:21267068
- Ufsp1: (TS23, RNA in situ) PMID:21267068
- Unc13a: (TS23, RNA in situ) PMID:21267068
- Unc5b: (TS23, RNA in situ) PMID:21267068
- Unkl: (TS23, RNA in situ) PMID:21267068
- Uqcc1: (TS22, RNA in situ) PMID:11118897
- Uqcrc1: (TS23, RNA in situ) PMID:21267068
- Urm1: (TS23, RNA in situ) PMID:21267068
- Usf1: (TS23, RNA in situ) PMID:21267068
- Usp15: (TS23, RNA in situ) PMID:21267068
- Usp20: (TS23, RNA in situ) PMID:21267068
- Usp22: (TS23, RNA in situ) PMID:21267068
- Usp32: (TS23, RNA in situ) PMID:21267068
- Utrn: (TS23, RNA in situ) PMID:21267068
- Vangl2: (TS24, immunohistochemistry) PMID:16962386
- Vat1l: (TS23, RNA in situ) PMID:21267068
- Vav3: (TS23, RNA in situ) PMID:21267068
- Vbp1: (TS23, RNA in situ) PMID:9931330
- Vezt: (TS23, RNA in situ) PMID:21267068
- Vit: (TS23, RNA in situ) PMID:21267068
- Vopp1: (TS23, RNA in situ) PMID:21267068
- Vps29: (TS23, RNA in situ) PMID:21267068
- Vps33a: (TS23, RNA in situ) PMID:21267068
- Vps33b: (TS23, RNA in situ) PMID:21267068
- Vps8: (TS23, RNA in situ) PMID:21267068
- Vps9d1: (TS23, RNA in situ) PMID:21267068
- Vstm5: (TS23, RNA in situ) PMID:21267068
- Vti1b: (TS23, RNA in situ) PMID:21267068
- Vwa5b2: (TS23, RNA in situ) PMID:21267068
- Wasf3: (TS23, RNA in situ) PMID:21267068
- Washc5: (TS23, RNA in situ) PMID:21267068
- Wdfy3: (TS23, RNA in situ) PMID:21267068
- Wdr37: (TS23, RNA in situ) PMID:21267068
- Wdr7: (TS23, RNA in situ) PMID:21267068
- Wipi2: (TS23, RNA in situ) PMID:21267068
- Wnt5b: (TS23, RNA in situ) PMID:21267068
- Wsb2: (TS23, RNA in situ) PMID:21267068
- Xiap: (TS22, RT-PCR) PMID:24378336
- Xkr6: (TS23, RNA in situ) PMID:21267068
- Xpr1 (xenotropic and polytropic retrovirus receptor 1): (TS23, RNA in situ) PMID:21267068
- Yaf2: (TS23, RNA in situ) PMID:21267068
- Ywhab: (TS23, RNA in situ) PMID:21267068
- Ywhah (tyrosine 3-monooxygenase/tryptophan 5-monooxygenase activation protein, eta polypeptide): (TS23, RNA in situ) PMID:21267068
- Zbed6 (zinc finger, BED type containing 6): (TS23, RNA in situ) PMID:21267068
- Zc2hc1a: (TS23, RNA in situ) PMID:21267068
- Zc4h2: (TS23, RNA in situ) PMID:21267068
- Zcchc18: (TS23, RNA in situ) PMID:21267068
- Zcchc7: (TS23, RNA in situ) PMID:21267068
- Zdhhc2: (TS23, RNA in situ) PMID:21267068
- Zeb1: (TS17, knock-in reporter) PMID:16598713; (TS19, knock-in reporter) PMID:16598713
- Zfat: (TS23, RNA in situ) PMID:21267068
- Zfhx3: (TS23, RNA in situ) PMID:21267068
- Zfp2: (TS23, RNA in situ) PMID:21267068
- Zfp280d: (TS23, RNA in situ) PMID:21267068
- Zfp40: (TS21, RNA in situ) PMID:8432396
- Zfp459: (TS23, RNA in situ) PMID:21267068
- Zfp462: (TS23, RNA in situ) PMID:21267068; (TS19, RNA in situ) PMID:17207666
- Zfp60: (TS23, RNA in situ) PMID:21267068
- Zfp647: (TS23, RNA in situ) PMID:21267068
- Zfp663: (TS23, RNA in situ) PMID:21267068
- Zfp664: (TS23, RNA in situ) PMID:21267068
- Zfp750: (TS23, RNA in situ) PMID:21267068
- Zfp763: (TS23, RNA in situ) PMID:21267068
- Zfp804a: (TS23, RNA in situ) PMID:21267068
- Zfp811: (TS23, RNA in situ) PMID:21267068
- Zfp870: (TS23, RNA in situ) PMID:21267068
- Zfp954: (TS23, RNA in situ) PMID:21267068
- Zfp972: (TS23, RNA in situ) PMID:21267068
- Zfr: (TS23, RNA in situ) PMID:21267068
- Zfyve27: (TS23, RNA in situ) PMID:21267068
- Zgpat: (TS23, RNA in situ) PMID:21267068
- Zhx3: (TS23, RNA in situ) PMID:21267068
- Zkscan1: (TS23, RNA in situ) PMID:21267068
- Zmat4: (TS23, RNA in situ) PMID:21267068
- Zmiz2: (TS23, RNA in situ) PMID:21267068
- Zmym3: (TS23, RNA in situ) PMID:21267068
- Zwint: (TS23, RNA in situ) PMID:21267068
